KLF5 20875108 ChIP-Seq MESCs Mouse
Mus musculus, Enrichr library ChEA 2022

Study: PMID:20875108
Set type: target genes near binding peaks of a transcription factor in ChIP experiments
Resource: https://maayanlab.cloud/chea3/

Genes (1593):
Aadacl3, Aatf, Abat, Abca6, Abcb4, Abcc4, Abhd4, Ablim1, Abtb1, Acat1, Aco1, Acot11, Acox2, Acsf2, Acsf3, Acsm1, ACSM2A, ACSM2B, Acsm3, Acta2, Actg1, Actr6, Acvr1, Acvr2a, Adad1,
Adam12, Adam20, Adam21, Adam28, Adamdec1, Adamts10, Adamts12, Adamts14, Adamts17, Adamts7, Adamtsl3, Adck1, Adcy5, Add2, Adh4, Adrb1, Aebp2, Afap1l1, Agk, Agmat, Agr2, Agr3, Ahr, Ahsp, Aim2,
Akap13, Akap3, Akap6, Akr1b1, AKR1B15, AKR1C3, AKR1C4, Aldh1a1, Aldh2, Aldh3b2, Aldh8a1, Alg14, Alg5, Alg8, Alk, Alkbh8, Allc, Alpk3, Alx4, Amotl1, Anapc1, Anapc16, Angpt1, Angptl1, ANGPTL5,
Ankhd1, Ankk1, Ankmy2, Ankrd22, ANKRD30B, Ankrd40, Ankrd50, Ankrd7, Anks4b, Ano1, Antxr1, Antxr2, Anxa5, Anxa6, Dao, Ap2b1, Ap2s1, Ap3b1, Ap3m1, Apba1, Apbb1ip, Apbb2, Aph1b, Api5, Aplnr,
Apold1, Aqp11, Arf4, Arf6, Por, ARGFX, Arhgap15, Arhgap26, Arhgef10l, Arhgef17, Arhgef38, Arhgef4, Ark2c, Armc5, Arsg, Asap2, Asap3, Asf1a, Asns, Aspn, Asxl2, Atad2, Atcay, Ate1, Atf7,
Atoh7, Atp10a, Atp1b2, Atp2b2, Atp6v1f, Atp6v1g2, Atrnl1, Atxn1, Atxn2, Atxn7l1, AU040320, Aven, Axin2, B3galt1, B3gat2, B4galnt2, Bace1, Bach2, Baiap2, Batf, Bcap29, Bcl2, Bend6, Bicc1, Birc2,
Birc6, Blmh, Bmp3, Bmp4, Bms1, Bnip3l, Bpgm, Brd7, Brsk1, Bsnd, Btbd1, C1galt1, C1ql2, C1qtnf3, C1qtnf7, Ca1, Ca12, Ca2, Cab39l, Cacna1d, Cacna1g, Cacnb4, Calb1, Calcoco2, Calm3,
Calml3, Calr3, Camk4, Capn13, Caprin2, Cpb1, Cpb2, Casp9, Cav3, Cbl, Cblb, Cbln3, Cbx3, Ccdc112, Ccdc63, Ccdc70, Ccdc83, Ccdc86, Ccdc97, CCL23, Ccl5, Ccnb1ip1, Cd14, CD1E, Cd207, Cd2ap,
Cd44, Cd5, Cd70, Cd82, Cdc14b, Cdc16, Cdc23, Cdc26, Cdh15, Cdh17, Cdh2, Cdh6, Cdhr3, Cdk1, Cdk20, Cdk5r1, Cdk5rap2, CDRT15, Cdsn, CEACAM4, Ceacam5, Celf5, Cenpa, Cep135, Cep164,
Cep350, Ces1g, Cfl1, Cfl2, Cga, Chad, Chchd3, Chmp1b, Chp2, Chpt1, Chrm1, Chrnb1, Chrne, Cisd1, Ckb, Ckm, Clcn1, Cldn4, Clgn, Clns1a, Clpb, Clpp, Clybl, Cmtm6, Cnbp,
Cnn3, Cnot2, Cnpy2, Cntf, Cntnap4, Cntrob, Cobl, Coch, Col6a6, Col9a1, Colec10, Commd9, Coq10a, Coro1b, Coro1c, Coro2a, Cox10, Cpa5, Cpeb3, Cpne2, Cpne9, Cpvl, Cpz, Crabp1, Creb3l2,
Creg2, Crhr1, Crisp2, Crisp3, Cryl1, Cs, Csf3r, Csmd2, CSNK1A1L, Csnk1g3, Cspg4, Csta1, Cstf2, Ctbp2, Ctbs, Ctdp1, Gip, Ctsf, Ctsh, Cttn, Cul1, Cul5, Cwc15, Cwc22, Cwh43,
Cxcl14, Cxcr5, Cybrd1, CYP21A2, Cysltr2, Cyth3, D630045J12Rik, Daam2, Dapk1, Dapk2, Dchs2, Dclk2, Dcst2, Dct, Dcun1d5, Ddhd2, Ddi1, Ddx18, Ddx54, Ddx6, Decr1, Dedd2, Def8, DEFB108B, DEFB136,
Degs2, Derl1, Dhrs11, Dhrs3, Dhrs9, Dhtkd1, Dhx32, Dixdc1, Dlx5, Dmd, Dnah11, Dnah2, Dnaja4, Dnajc1, Dnhd1, Dnmt3a, Dock7, Dpp4, Dpp9, DPRX, Dpy19l1, Drd2, Drgx, Dse, Dsel,
Dsp, Dtnb, Dtwd2, Dtx1, Dtx4, Dus3l, Dusp6, Dync1i2, Dynll2, Dyrk4, Dysf, Dzip1, Eapp, Ears2, Ebpl, Echdc2, Edem3, Eepd1, Efr3b, Egln3, Eid3, Eif3e, Eif3g, Eif4b, Eif4e,
Eif4ebp3, Elf2, Elf5, Elmod2, Eln, Elovl6, Emx1, Enc1, Enox1, Enpp1, Entpd3, Epdr1, Epha10, Epha5, Epha6, Epha7, Ephx2, Eps15, Erbb3, Ercc2, Ercc3, Ercc4, Ergic2, Eri2, Erlin1,
Ermn, Esd, Esm1, Esyt3, Etf1, Etnk1, Evi2a, Evl, Exoc4, Exoc6, Exph5, Ext2, Eya1, F3, F7, Fadd, Fads2, FAM111B, Fam135a, Fam13c, Fam149b, Fam163a, Fam167a, Fam169a, Fam174b,
Fancd2, Far2, Farp1, Fastk, Fbf1, Fbl, Fbxo21, Fbxo3, Fbxo31, Fbxo39, Fbxo41, Fbxo46, Fcgr4, Fdft1, Fgd4, Fgf1, Fgf2, Fgf23, Fgf3, Fgf6, Fgg, Ficd, Fign, Flnb, Flot2,
Flt1, Fmnl2, Fnbp1l, Fosl2, Foxn2, Foxn4, Fry, Fshb, Fus, FUT6, Fut8, Fxyd2, Fxyd6, Fzd1, Fzd4, Gab2, Gabra2, Gabrg1, Galnt11, Galnt13, Galnt14, Galnt3, Galr1, Gata4, Gatad2b,
Gbe1, Gcg, Gclc, Gdf11, Gdi2, Gdpd1, Gfi1, Gfra3, Gfral, Gimap6, Gipc3, Gja10, Glmn, Glul, GLYATL1, Cycs, Gm13377, Gm39501, Gnrhr, Golgb1, Gosr1, Gosr2, Gpa33, Gpatch4, Gpc6,
Gphn, Gphr, Gpr135, Gpr139, Gpr141, Gpr151, Gpr183, Gpr4, Gpr83, Gprc6a, Gps2, Gpx8, Grb10, Grhl1, Grhl3, Grik3, Grik4, Grin2a, Grin2c, Grin3a, Grk1, Grm1, Grm5, Grm8, Grpel2,
Grxcr1, Gsta4, Gstcd, Gtf2b, Gtpbp10, GUCA1C, Gucy2d, Gzmk, Hadh, Hat1, Hax1, Hccs, Hcfc2, HCG22, Hcn4, Hcrtr2, Hddc2, Hdhd2, Hdhd3, Hectd1, Helz, Herc1, Herc4, Herpud2, Hfm1,
Hhip, Higd1c, Hipk3, Hivep2, Hkdc1, HLA-DRA, Hmga2, Hmgb4, Hmgcr, Hnf1b, Hnrnpa0, Hnrnpd, Hnrnpul1, Hoxb1, Hpcal1, Hs3st2, Hs3st3a1, Hs3st5, Hs6st1, Hsd17b13, Hsd3b7, Hsdl2, Hspa12a, Hspa4l, Hspa9,
Htatip2, Htr1f, Huwe1, Hvcn1, Ier3, Ier5, Ifi209, Ifna13, IFNA17, Ifna5, Ifna6, Ifnb1, Ifne, Ifngr1, IFNW1, Ift74, Igf2bp1, Igfbp7, IGFL1, IGFL2, Igfl3, Igsf6, Il10ra, Il17d, Il17rc,
Il18bp, Il18rap, Il23a, Il2ra, Il9, Ildr1, Ilf3, Impa1, Ina, Incenp, Insig2, Ints12, Ints5, Ints6, Ip6k3, Ipo7, Iqcf3, Iqcf6, Ireb2, Irx1, Ism2, Isyna1, Itga3, Itga5, Itga6,
Itga9, Itgam, Itgb1bp1, Itgb8, Itih5, Itm2b, Ivl, Jazf1, Jph1, Kcna4, Kcnf1, Kcnh7, Kcnk18, Kcnk3, Kcnk5, Kcnma1, Kcnmb4, Kcnn3, Kcnn4, Kcns3, Kctd1, Kctd15, Kctd8, Kdm4b, Khsrp,
KIAA1958, Kif11, Kif19a, Kif1b, Kif3c, Kif5b, KIR2DL1, Klf13, Klf17, Klf4, Klhdc4, Klhl38, Klhl4, Klhl9, Kpna3, Kras, KRT3, Krt77, Krt82, Ksr1, Ksr2, Kynu, L3mbtl4, Lama4, Larp1b,
Lbh, Lclat1, LDHAL6A, Ldhal6b, Lef1, Lenep, Lgals9, Lhcgr, Lhfpl2, Lhfpl3, Lhfpl4, Lhx1, Lhx4, Lhx5, Lhx8, Lig4, Limk1, Lin28a, Lin54, Lipg, Lipm, Lman1, Lmnb1, Lmo2, Lmo3,
Loxl1, Lpar6, Lpl, Lrch1, Lrfn2, Lrfn5, Lrp2, Lrp5, LRRC37A2, Lrrc58, Lrrc69, Lrrk2, Lrrtm2, Lsm10, Lsm3, Lsm6, Ltbp1, Ltbp4, Luc7l3, Ly75, Lypd1, Lyrm7, Mab21l2, Macc1, Macf1,
Magi1, Mal2, Man2a1, Maneal, Map2k3, Map3k10, Map4k2, Map6, Mapda, Mapk1ip1l, Mapk8ip1, Mapkbp1, Mapre2, Mapre3, Mark4, Matn1, Max, Mbnl2, Mc5r, Mcam, Mcf2l, MCHR2, Mcm3, Mdfic, Mdn1,
Med6, Mef2a, Meis3, Melk, Mepe, Mesp2, Met, Mex3a, Mfhas1, Mfsd2b, Mgam, Mgst2, Mical2, Mki67, Mlh1, Mlh3, Mllt10, MLNR, Mmachc, Mmadhc, Mmp20, Mmp28, Morc4, Morf4l1, Mphosph10,
Mpo, Mpzl1, Mr1, Mrgprd, Mrgpre, Mrm1, Mrpl16, Mrpl33, Mrpl46, Mrps10, Mrps28, Ms4a15, MS4A6A, MS4A6E, Ms4a7, Msc, Pip, Msto1, Msx1, Mtap, Mthfs, Mtmr2, Mtmr9, Mtor, Mtss1,
Mucl1, MXRA5, Mybpc1, Mycbpap, Myf6, Myh15, Myh3, Myl12b, Myl2, Myl4, Myo15b, Myo18a, Myo19, Myo6, Myo9a, Myocd, Myof, Myoz1, Myoz3, Mypn, N4bp2l2, Nanos1, Nars2, Ncf1, Ncoa2,
Ncoa7, Ncr1, Ndel1, Ndrg2, Ndrg4, Ndufs5, Nedd4, Negr1, Neil2, Nek10, Nek11, Nek9, Neo1, Neu3, Neurod6, Neurog1, Nf1, Nrf1, Nfe2l3, Nfkbia, Nfu1, Nfyb, Ngrn, Nid2, Nipbl,
Nlk, NLRP8, Nmu, Noazfp, Noc3l, Nod1, Nos2, Nova2, Npl, Npnt, Nr2f1, Nr3c1, Nr3c2, Nr4a2, Nrcam, Nrg4, Nrtn, Nrxn1, Nrxn3, Nsf, Nsmce2, Nt5c2, Nt5dc2, Nt5dc3, Nt5e,
Ntf3, Ntng1, Nts, Nuak1, Nubp1, Nubpl, Nudt10, Nudt16, Nudt5, Nup153, Nynrin, Oaf, Oat, Ogdhl, Olfm4, Onecut1, OR10H3, Or10j5, Or10z1, Or11h6, Or12d2, OR13F1, Or1e1, OR1E2, Or1m1,
Or2a5, OR2J2, Or2k2, Or2w1, OR4A16, OR4C13, OR4C46, OR4D9, Or4k2, OR4N2, Or4n5, Or51e2, Or51f2, Or51i1, OR51T1, Or52b2, Or52j3, OR52K1, Or52n4, OR56A1, OR5A2, Or5au1, OR5B2, Or5b3, OR5H14,
OR5P2, Or6c2, Or6c65, Or6c76, Or9i1, Or9k2, Or9q2, Osbpl3, Osbpl6, Osbpl9, Ostm1, Otof, Otp, Otx2, Oxtr, P2ry6, Pabpc4, Pabpc4l, Pafah1b2, Paip2b, Palm3, Pam, Panx1, Pard6g, Parp11,
Parp12, Parp4, Parp6, Pawr, Pbx1, Pcbp1, Pcca, Pcdh20, Pcdh8, Pcdha1, Pcdhga1, Pcdhga12, Pcnp, Pcsk6, Pctp, Pdcd5, Pde6a, Pde6c, Pdia5, Pdk1, Pds5a, Pds5b, Pdss1, Peli2, Pelo,
Pfdn1, Pgm1, Pgpep1l, Pgr, Phc1, Phf11, Phf21a, Phf7, Phgdh, Phldb1, Phtf1, Phyh, Pias4, Pik3ap1, Pik3c2a, Pik3cg, Pik3r6, Pirt, Pitpnm3, Pitrm1, Pkd1l1, Pla2g12b, Pla2g2c, Plaur, Plcz1,
Plekha5, Plekha8, Plekhb1, Plekhb2, Plekhg7-ps1, Plin3, Plk4, Plod2, Plscr5, Pnma2, Pno1, Pnoc, Pnp, Poc5, Podnl1, Pold3, Polr1e, Polr2a, Pom121l12, Pomt2, Pot1a, Pou2f1, Pou2f2, Pou2f3, Pou4f2,
Ppa2, Ppcs, Ppib, Ppic, Ppl, Ppm1e, Ppm1k, Ppp1cb, Ppp1r12a, Ppp1r3b, Ppp1r3c, Ppp2r3c, Ppp3cb, Pptc7, Pramel11, Prdm13, Prdm9, Mbp, PRKACG, Prkca, Prkcq, Pkd2, Prkdc, Prkg2, Prlr,
Prmt8, Proc, Proz, Prpf19, Prpf38a, Prr14, Prrt4, Prss1, Prss12, Prss23, Prss35, Prss37, Prss48, Psd3, PSG2, Psma3, Psma8, Psmb2, Psmd10, Ptdss1, Ptgr1, Ptgs2, Ptn, Ptpdc1, Ptpn11,
Ptpn2, Ptpn3, Ptpn4, Ptpn9, Ptprb, Ptprh, Ptprs, Pum2, Pura, Pxn, Pygl, Qser1, Qsox1, Qtman, Qtrt1, Rab11fip4, Rab30, Rab33b, Rab3ip, Rab8a, Rad18, Rad51c, Rad54l2, Ranbp2, Ranbp3l,
Rap1gap, Rars2, Rasgef1a, Rasgef1b, Rasgrf1, Rasl10b, Rb1, Rbm28, Rbm41, Rbm43, Rbmxl1, Rbmxl2, Rcbtb2, Rcn2, Rcor2, Rdh8, Rdx, Reep2, Reep5, REG1B, Ret, Rexo2, Rfc3, Rfxap, Rgs1,
Rgs4, Rgs5, Rgs6, Rgs8, Rgs9, Rhag, Rhbdd2, Rheb, Rhob, Rhot1, Ric3, Ric8b, Rims1, Ripk1, Ripk2, Rnase4, Rnasek, RNF113B, Rnf122, Rnf139, Rnf150, Rnf214, Rnf217, Rnf222, Rnf8,
Rnls, Rock2, Ros1, Rpain, Rpap2, Rpl11, Rpl7, Rpp21, Rpp40, Rprd1a, Rprm, Rps14, Rps3, Rps3a1, Rps6ka6, Rps6kb2, RPSAP58, Rptor, Rrs1, Rsad1, Rsf1, Rspo3, Rtn3, Ryr1, Sack1b,
Sacs, Samd4, Sart3, Scamp1, SCD5, Scgb1a1, Scgb2a2, Sclt1, Scmh1, Scn1a, Scn3a, Scn9a, Scnn1b, Scoc, Sdc1, Sec11a, Sec14l1, Sec14l5, Sec16b, Sec24d, Sec31a, Seh1l, Sell, Sema3c, Sema4a,
Sema4b, Sema6a, Sema6b, Senp7, Senp8, SERPINB3, Serpinb5, Serpinb7, Serpine3, Serping1, Sertad2, Sestd1, Setd5, Aig1, Sez6l2, Sfrp5, Sft2d3, Sftpd, Sfxn4, Sh2d4a, Sh2d5, Sh3d19, Sh3tc2, Shmt2, Sin3a,
Sirt1, Six1, Six6, Slamf7, Slc10a7, Slc13a4, Slc13a5, Slc16a13, Slc16a6, Slc16a9, Slc18a1, SLC22A24, SLC22A25, Slc23a1, Slc25a10, Slc25a12, Gda, Slc25a31, Slc25a33, Slc26a2, Slc28a1, Slc2a4, Slc35a1, Slc35d3, Slc36a1,
Slc38a11, Slc4a10, Slc4a5, Slc4a7, Slc4a9, Slc6a4, Slc7a11, Slc9d1, Slco1c1, Sln, Smad7, Smad9, Smc5, Smg7, Smpd1, Snapc3, Sncaip, Snf8, Xdh, Sorl1, Sox11, Sox6, Spaca1, Spaca3, Spag6,
Sparc, Spata21, Spef2, Spg21, Spin1, Spire1, Spr, Spred3, Sprr4, Spry1, Spryd3, Sptb, Sptbn4, Srcap, Srd5a2, Sri, Ssh2, St7, St8sia1, St8sia2, St8sia3, St8sia4, St8sia6, Stab2, Stag1,
Stard10, Stard3nl, Stau2, Stk24, Stk33, Stk39, Stmn2, Stmn4, Stox1, Stra8, Strn3, Stx11, Stx4a, Sult2a1, Supt16, Supt4a, Svopl, Synpo, Synpo2, Syt11, Syt7, Syvn1, Tacr1, Tacr2, Tada1,
Taf15, Taf1b, Taf7l, Taok1, TAS2R16, TAS2R41, Tatdn2, Tbc1d12, Tbc1d15, Tbc1d21, Tbc1d2b, TBC1D3B, Tbc1d8, Tbcel, Tbkbp1, Tbr1, Tbx20, Tbx21, Tcf7l2, Tcirg1, TCN1, Tcof1, Tdrd3, Tdrd7, Tead1,
Tex14, Tex264, Tfam, Tfap2e, Tfec, Tgds, Tgfa, Tgfb1, Tgfbi, Tgfbr2, Tgif1, Tgm1, Themis, Thrap3, Thsd1, Thsd7a, Timcc, Timm10, Tinag, Tinagl1, Tipin, Tjp2, Tll2, Tlr2, Tlr4,
Tm6sf1, Tm9sf2, Tmc1, Tmc3, Tmeff1, Tmem114, Tmem123, Tmem150b, Tmem154, Tmem184c, Tmem196, Tmem200c, Tmem202, Tmem219, Tmem229b, Tmem86b, Tmem98, Tmigd1, Tmprss4, Tmprss5, Tmtc1, Tmtc3, Tmx1, Tmx2, Tnfaip3,
Tnfaip6, Tnfrsf19, Tnfrsf21, Tnfsf14, Tnfsf18, Tnfsf4, Tnfsf8, Tnks, Tnnt1, Tnr, Tom1l2, Topors, Tpcn2, Tpd52l1, Tph2, Tpk1, Tpra1, TPTE2, Trafd1, Tram2, Trappc3, Treh, Trib1, Tril, Trim16,
Trim2, Trim24, Trim29, Trim32, Trim36, Trim37, Trim40, Trim44, TRIM48, TRIM49, Trim55, Trim62, Trim71, Trim9, Trio, Trnt1, Trpc3, Trub1, Tsc22d1, Tsen15, Tsga13, Tsku, Tspan13, Tspan14, Tspan18,
Tspan9, Tsr2, Ttc21b, Ttc23, Ttc23l, Ttc27, Ttc9, Ttl, Ttll5, Ttn, Ttpa, Ttyh1, TUBA3C, Tubb2b, Tusc3, Txndc16, Txnrd1, Tyr, Tyw2, Ube2q2, Ube2w, Ube2z, Ubxn4, Uchl5, Ucp1,
Ugcg, Ugp2, Ugt2a3, UGT2B7, Ugt3a2, Unc5d, Upk1a, Uqcrb, Uqcrfs1, Urod, Usp10, Usp31, Usp42, Usp45, Usp47, Usp7, Utrn, Vamp4, Vash1, Vasp, Vav3, Vax2, Vcl, Vgll3, Wac,
Wasl, Wdfy2, Wdfy3, Wdr41, Wdr55, Wdr70, Wdr89, Wdsub1, Wipf3, Wnk2, Xaf1, Xirp2, Xkr6, Xpo4, Xylb, Xylt1, Yap1, Ybx1, Yif1a, Yipf7, Ypel2, Yrdc, Ywhaq, Zar1l, Zbtb10,
Zbtb32, Zbtb7b, Zc3h4, Zc3h8, Zc3hc1, Zdhhc17, Zfand6, Zfp207, Zfp219, Zfp3, Zfp30, Zfp329, Zfp503, Zfp512, Zfp553, Zfp583, Zfp608, Zfp629, Zfp691, Zfp768, Zfp786, Zfp82, Zfp827, Zfp93, Zfyve21,
Zhx1, Zkscan5, Zmat2, Zmpste24, Zmym4, Zmym5, ZNF160, ZNF169, ZNF195, ZNF226, ZNF227, ZNF286A, ZNF292, ZNF33B, ZNF395, ZNF404, ZNF425, ZNF43, ZNF468, ZNF484, ZNF492, ZNF519, ZNF527, ZNF549, ZNF586,
ZNF594, ZNF611, ZNF644, ZNF658, ZNF675, ZNF677, ZNF763, ZNF793, Znf83, ZNF91, Znrf4, Zranb1, Zranb2, Sp2, Zscan12, Zscan2, ZSCAN23
